cell adhesion molecule binding (GO:0050839)
Homo sapiens, miEAA, GO Annotations indirect mature

microRNAs (960):
hsa-let-7a-2-3p, hsa-let-7a-3p, hsa-let-7a-5p, hsa-let-7b-3p, hsa-let-7b-5p, hsa-let-7c-3p, hsa-let-7c-5p, hsa-let-7d-5p, hsa-let-7e-5p, hsa-let-7f-1-3p, hsa-let-7f-2-3p, hsa-let-7f-5p, hsa-let-7g-3p, hsa-let-7g-5p, hsa-let-7i-5p, hsa-miR-1-3p, hsa-miR-100-3p, hsa-miR-103a-3p, hsa-miR-105-5p, hsa-miR-106a-3p, hsa-miR-106a-5p, hsa-miR-106b-5p, hsa-miR-107, hsa-miR-10a-5p, hsa-miR-10b-3p,
hsa-miR-10b-5p, hsa-miR-1178-3p, hsa-miR-1180-3p, hsa-miR-1182, hsa-miR-1183, hsa-miR-1185-1-3p, hsa-miR-1185-2-3p, hsa-miR-1193, hsa-miR-1207-3p, hsa-miR-1207-5p, hsa-miR-122-5p, hsa-miR-1226-5p, hsa-miR-1227-3p, hsa-miR-1229-3p, hsa-miR-1233-5p, hsa-miR-1236-3p, hsa-miR-1237-3p, hsa-miR-1237-5p, hsa-miR-1238-3p, hsa-miR-124-3p, hsa-miR-1243, hsa-miR-1244, hsa-miR-1246, hsa-miR-1247-3p, hsa-miR-1248,
hsa-miR-1249-5p, hsa-miR-1250-3p, hsa-miR-1251-3p, hsa-miR-1252-3p, hsa-miR-1257, hsa-miR-125a-3p, hsa-miR-125b-5p, hsa-miR-126-3p, hsa-miR-126-5p, hsa-miR-1260b, hsa-miR-1267, hsa-miR-1268a, hsa-miR-1268b, hsa-miR-1270, hsa-miR-1271-5p, hsa-miR-1273h-3p, hsa-miR-1273h-5p, hsa-miR-1275, hsa-miR-1277-5p, hsa-miR-1279, hsa-miR-1282, hsa-miR-1285-3p, hsa-miR-129-1-3p, hsa-miR-129-2-3p, hsa-miR-129-5p,
hsa-miR-1294, hsa-miR-1296-3p, hsa-miR-1299, hsa-miR-1304-3p, hsa-miR-1304-5p, hsa-miR-1306-5p, hsa-miR-130a-5p, hsa-miR-130b-3p, hsa-miR-130b-5p, hsa-miR-132-3p, hsa-miR-132-5p, hsa-miR-1321, hsa-miR-1322, hsa-miR-1323, hsa-miR-1324, hsa-miR-133a-3p, hsa-miR-134-5p, hsa-miR-1343-5p, hsa-miR-135a-5p, hsa-miR-136-5p, hsa-miR-138-1-3p, hsa-miR-138-2-3p, hsa-miR-138-5p, hsa-miR-139-3p, hsa-miR-140-3p,
hsa-miR-141-3p, hsa-miR-142-5p, hsa-miR-143-3p, hsa-miR-144-3p, hsa-miR-145-5p, hsa-miR-146a-3p, hsa-miR-146a-5p, hsa-miR-1470, hsa-miR-148b-3p, hsa-miR-149-3p, hsa-miR-149-5p, hsa-miR-150-5p, hsa-miR-153-5p, hsa-miR-1537-5p, hsa-miR-155-3p, hsa-miR-155-5p, hsa-miR-1587, hsa-miR-15a-3p, hsa-miR-15a-5p, hsa-miR-15b-3p, hsa-miR-15b-5p, hsa-miR-16-1-3p, hsa-miR-16-5p, hsa-miR-17-3p, hsa-miR-17-5p,
hsa-miR-181a-5p, hsa-miR-181b-5p, hsa-miR-181c-5p, hsa-miR-181d-5p, hsa-miR-182-5p, hsa-miR-1827, hsa-miR-183-3p, hsa-miR-183-5p, hsa-miR-184, hsa-miR-185-3p, hsa-miR-186-3p, hsa-miR-186-5p, hsa-miR-188-5p, hsa-miR-18a-5p, hsa-miR-190a-3p, hsa-miR-1910-3p, hsa-miR-1910-5p, hsa-miR-1914-3p, hsa-miR-1914-5p, hsa-miR-1915-3p, hsa-miR-1915-5p, hsa-miR-192-3p, hsa-miR-192-5p, hsa-miR-193b-3p, hsa-miR-193b-5p,
hsa-miR-194-5p, hsa-miR-195-5p, hsa-miR-196a-5p, hsa-miR-196b-5p, hsa-miR-197-3p, hsa-miR-197-5p, hsa-miR-1972, hsa-miR-199a-5p, hsa-miR-19a-3p, hsa-miR-19b-3p, hsa-miR-200a-3p, hsa-miR-200b-3p, hsa-miR-200c-3p, hsa-miR-200c-5p, hsa-miR-202-3p, hsa-miR-203a-3p, hsa-miR-203b-5p, hsa-miR-204-5p, hsa-miR-205-3p, hsa-miR-205-5p, hsa-miR-2054, hsa-miR-20a-5p, hsa-miR-20b-5p, hsa-miR-21-5p, hsa-miR-211-3p,
hsa-miR-2114-5p, hsa-miR-2115-3p, hsa-miR-2115-5p, hsa-miR-2116-5p, hsa-miR-212-3p, hsa-miR-212-5p, hsa-miR-214-3p, hsa-miR-214-5p, hsa-miR-215-3p, hsa-miR-215-5p, hsa-miR-218-5p, hsa-miR-219b-3p, hsa-miR-22-5p, hsa-miR-221-3p, hsa-miR-221-5p, hsa-miR-222-3p, hsa-miR-223-3p, hsa-miR-223-5p, hsa-miR-224-5p, hsa-miR-2355-5p, hsa-miR-23a-3p, hsa-miR-23b-3p, hsa-miR-23c, hsa-miR-24-3p, hsa-miR-2467-3p,
hsa-miR-2467-5p, hsa-miR-25-3p, hsa-miR-25-5p, hsa-miR-2681-3p, hsa-miR-2681-5p, hsa-miR-26b-5p, hsa-miR-27a-3p, hsa-miR-27b-3p, hsa-miR-296-3p, hsa-miR-298, hsa-miR-29a-3p, hsa-miR-29a-5p, hsa-miR-29b-3p, hsa-miR-29c-3p, hsa-miR-300, hsa-miR-301a-5p, hsa-miR-301b-5p, hsa-miR-302a-5p, hsa-miR-302f, hsa-miR-3074-3p, hsa-miR-30a-3p, hsa-miR-30a-5p, hsa-miR-30b-3p, hsa-miR-30c-1-3p, hsa-miR-30c-2-3p,
hsa-miR-30c-5p, hsa-miR-30d-3p, hsa-miR-30e-3p, hsa-miR-31-3p, hsa-miR-31-5p, hsa-miR-3120-3p, hsa-miR-3121-3p, hsa-miR-3122, hsa-miR-3124-3p, hsa-miR-3125, hsa-miR-3126-5p, hsa-miR-3127-3p, hsa-miR-3127-5p, hsa-miR-3132, hsa-miR-3144-5p, hsa-miR-3145-5p, hsa-miR-3148, hsa-miR-3150a-3p, hsa-miR-3150b-3p, hsa-miR-3151-5p, hsa-miR-3153, hsa-miR-3154, hsa-miR-3155a, hsa-miR-3155b, hsa-miR-3157-5p,
hsa-miR-3158-3p, hsa-miR-3160-3p, hsa-miR-3163, hsa-miR-3165, hsa-miR-3170, hsa-miR-3171, hsa-miR-3173-3p, hsa-miR-3174, hsa-miR-3175, hsa-miR-3179, hsa-miR-3180-5p, hsa-miR-3183, hsa-miR-3184-5p, hsa-miR-3185, hsa-miR-3187-5p, hsa-miR-3189-3p, hsa-miR-3190-3p, hsa-miR-3191-3p, hsa-miR-3191-5p, hsa-miR-3199, hsa-miR-32-5p, hsa-miR-3201, hsa-miR-3202, hsa-miR-320a-3p, hsa-miR-323a-3p,
hsa-miR-323b-3p, hsa-miR-324-3p, hsa-miR-328-3p, hsa-miR-328-5p, hsa-miR-329-3p, hsa-miR-331-3p, hsa-miR-335-3p, hsa-miR-335-5p, hsa-miR-338-3p, hsa-miR-339-5p, hsa-miR-340-3p, hsa-miR-340-5p, hsa-miR-342-3p, hsa-miR-345-3p, hsa-miR-346, hsa-miR-34a-5p, hsa-miR-34c-5p, hsa-miR-3529-3p, hsa-miR-3609, hsa-miR-3612, hsa-miR-3613-5p, hsa-miR-3617-3p, hsa-miR-3619-5p, hsa-miR-362-3p, hsa-miR-3620-5p,
hsa-miR-3622b-5p, hsa-miR-363-3p, hsa-miR-363-5p, hsa-miR-3646, hsa-miR-3654, hsa-miR-3658, hsa-miR-365a-5p, hsa-miR-365b-5p, hsa-miR-3660, hsa-miR-3662, hsa-miR-3664-3p, hsa-miR-3667-3p, hsa-miR-3667-5p, hsa-miR-367-3p, hsa-miR-367-5p, hsa-miR-3672, hsa-miR-3674, hsa-miR-3677-5p, hsa-miR-3678-3p, hsa-miR-3679-3p, hsa-miR-3685, hsa-miR-3689a-3p, hsa-miR-3689b-3p, hsa-miR-3689c, hsa-miR-3689d,
hsa-miR-3691-3p, hsa-miR-3691-5p, hsa-miR-3714, hsa-miR-371a-5p, hsa-miR-374b-3p, hsa-miR-374b-5p, hsa-miR-375-3p, hsa-miR-376b-5p, hsa-miR-376c-5p, hsa-miR-377-3p, hsa-miR-377-5p, hsa-miR-378a-3p, hsa-miR-378a-5p, hsa-miR-379-3p, hsa-miR-380-3p, hsa-miR-381-3p, hsa-miR-382-3p, hsa-miR-383-3p, hsa-miR-384, hsa-miR-3910, hsa-miR-3911, hsa-miR-3913-3p, hsa-miR-3913-5p, hsa-miR-3916, hsa-miR-3920,
hsa-miR-3921, hsa-miR-3924, hsa-miR-3925-3p, hsa-miR-3929, hsa-miR-3934-3p, hsa-miR-3934-5p, hsa-miR-3940-3p, hsa-miR-3941, hsa-miR-409-3p, hsa-miR-411-3p, hsa-miR-421, hsa-miR-423-5p, hsa-miR-424-5p, hsa-miR-425-3p, hsa-miR-4252, hsa-miR-4257, hsa-miR-4262, hsa-miR-4267, hsa-miR-4268, hsa-miR-4270, hsa-miR-4272, hsa-miR-4282, hsa-miR-4284, hsa-miR-4287, hsa-miR-429,
hsa-miR-4290, hsa-miR-4291, hsa-miR-4292, hsa-miR-4294, hsa-miR-4300, hsa-miR-4308, hsa-miR-432-3p, hsa-miR-4320, hsa-miR-4323, hsa-miR-4325, hsa-miR-4327, hsa-miR-4328, hsa-miR-4421, hsa-miR-4423-5p, hsa-miR-4424, hsa-miR-4433a-3p, hsa-miR-4433b-3p, hsa-miR-4433b-5p, hsa-miR-4434, hsa-miR-4435, hsa-miR-4441, hsa-miR-4446-3p, hsa-miR-4447, hsa-miR-4448, hsa-miR-4452,
hsa-miR-4458, hsa-miR-4469, hsa-miR-4472, hsa-miR-4477b, hsa-miR-4478, hsa-miR-4484, hsa-miR-4486, hsa-miR-4488, hsa-miR-4489, hsa-miR-4492, hsa-miR-4493, hsa-miR-4495, hsa-miR-4496, hsa-miR-4497, hsa-miR-4498, hsa-miR-449a, hsa-miR-449b-5p, hsa-miR-4500, hsa-miR-4502, hsa-miR-4504, hsa-miR-4505, hsa-miR-450a-1-3p, hsa-miR-4510, hsa-miR-4516, hsa-miR-4521,
hsa-miR-4524a-3p, hsa-miR-4524a-5p, hsa-miR-4524b-3p, hsa-miR-4524b-5p, hsa-miR-4525, hsa-miR-4526, hsa-miR-4529-5p, hsa-miR-4530, hsa-miR-4531, hsa-miR-4534, hsa-miR-4536-5p, hsa-miR-4537, hsa-miR-455-3p, hsa-miR-4633-3p, hsa-miR-4639-3p, hsa-miR-4640-3p, hsa-miR-4645-5p, hsa-miR-4646-3p, hsa-miR-4649-3p, hsa-miR-4650-3p, hsa-miR-4650-5p, hsa-miR-4651, hsa-miR-4652-5p, hsa-miR-4653-5p, hsa-miR-4655-3p,
hsa-miR-4656, hsa-miR-4659a-3p, hsa-miR-4659b-3p, hsa-miR-4660, hsa-miR-4662a-5p, hsa-miR-4665-5p, hsa-miR-4666a-3p, hsa-miR-4666b, hsa-miR-4667-3p, hsa-miR-4667-5p, hsa-miR-4673, hsa-miR-4675, hsa-miR-4676-5p, hsa-miR-4677-3p, hsa-miR-4677-5p, hsa-miR-4679, hsa-miR-4683, hsa-miR-4684-5p, hsa-miR-4685-3p, hsa-miR-4685-5p, hsa-miR-4688, hsa-miR-4689, hsa-miR-4691-3p, hsa-miR-4691-5p, hsa-miR-4695-5p,
hsa-miR-4697-3p, hsa-miR-4697-5p, hsa-miR-4698, hsa-miR-4700-5p, hsa-miR-4705, hsa-miR-4706, hsa-miR-4709-5p, hsa-miR-4710, hsa-miR-4711-3p, hsa-miR-4715-5p, hsa-miR-4716-3p, hsa-miR-4720-5p, hsa-miR-4722-5p, hsa-miR-4723-3p, hsa-miR-4723-5p, hsa-miR-4725-5p, hsa-miR-4727-5p, hsa-miR-4728-5p, hsa-miR-4730, hsa-miR-4731-3p, hsa-miR-4731-5p, hsa-miR-4732-5p, hsa-miR-4736, hsa-miR-4739, hsa-miR-4740-3p,
hsa-miR-4741, hsa-miR-4747-5p, hsa-miR-4749-5p, hsa-miR-4752, hsa-miR-4753-3p, hsa-miR-4755-3p, hsa-miR-4756-5p, hsa-miR-4757-5p, hsa-miR-4763-3p, hsa-miR-4764-3p, hsa-miR-4766-5p, hsa-miR-4768-3p, hsa-miR-4768-5p, hsa-miR-4769-3p, hsa-miR-4778-3p, hsa-miR-4779, hsa-miR-4780, hsa-miR-4781-3p, hsa-miR-4782-5p, hsa-miR-4784, hsa-miR-4786-5p, hsa-miR-4787-5p, hsa-miR-4789-3p, hsa-miR-4789-5p, hsa-miR-4791,
hsa-miR-4793-3p, hsa-miR-4795-5p, hsa-miR-4796-3p, hsa-miR-4797-5p, hsa-miR-4799-3p, hsa-miR-4799-5p, hsa-miR-4801, hsa-miR-484, hsa-miR-485-5p, hsa-miR-486-3p, hsa-miR-489-3p, hsa-miR-491-5p, hsa-miR-493-5p, hsa-miR-494-3p, hsa-miR-497-5p, hsa-miR-498-5p, hsa-miR-5001-5p, hsa-miR-5003-3p, hsa-miR-5007-5p, hsa-miR-5008-5p, hsa-miR-501-3p, hsa-miR-5010-5p, hsa-miR-5011-3p, hsa-miR-5011-5p, hsa-miR-502-3p,
hsa-miR-503-5p, hsa-miR-505-3p, hsa-miR-505-5p, hsa-miR-506-3p, hsa-miR-506-5p, hsa-miR-508-5p, hsa-miR-5088-5p, hsa-miR-5092, hsa-miR-510-3p, hsa-miR-510-5p, hsa-miR-511-3p, hsa-miR-511-5p, hsa-miR-512-5p, hsa-miR-513a-5p, hsa-miR-513c-5p, hsa-miR-514b-5p, hsa-miR-515-5p, hsa-miR-516b-5p, hsa-miR-5186, hsa-miR-5187-3p, hsa-miR-5189-3p, hsa-miR-5189-5p, hsa-miR-518a-5p, hsa-miR-5192, hsa-miR-5193,
hsa-miR-5194, hsa-miR-5195-3p, hsa-miR-5196-5p, hsa-miR-5197-3p, hsa-miR-5197-5p, hsa-miR-519a-3p, hsa-miR-519b-3p, hsa-miR-519c-3p, hsa-miR-519d-3p, hsa-miR-519d-5p, hsa-miR-519e-5p, hsa-miR-520a-5p, hsa-miR-520g-3p, hsa-miR-520h, hsa-miR-525-5p, hsa-miR-526b-3p, hsa-miR-527, hsa-miR-532-5p, hsa-miR-542-3p, hsa-miR-544a, hsa-miR-548a-3p, hsa-miR-548a-5p, hsa-miR-548aa, hsa-miR-548ab, hsa-miR-548ac,
hsa-miR-548ad-5p, hsa-miR-548ae-3p, hsa-miR-548ae-5p, hsa-miR-548ah-3p, hsa-miR-548ah-5p, hsa-miR-548aj-3p, hsa-miR-548ak, hsa-miR-548am-3p, hsa-miR-548am-5p, hsa-miR-548an, hsa-miR-548ap-3p, hsa-miR-548ap-5p, hsa-miR-548aq-3p, hsa-miR-548aq-5p, hsa-miR-548ar-3p, hsa-miR-548ar-5p, hsa-miR-548as-3p, hsa-miR-548as-5p, hsa-miR-548at-5p, hsa-miR-548au-5p, hsa-miR-548aw, hsa-miR-548ay-5p, hsa-miR-548az-3p, hsa-miR-548az-5p, hsa-miR-548b-5p,
hsa-miR-548bb-3p, hsa-miR-548bb-5p, hsa-miR-548c-3p, hsa-miR-548c-5p, hsa-miR-548d-3p, hsa-miR-548d-5p, hsa-miR-548e-3p, hsa-miR-548f-3p, hsa-miR-548h-3p, hsa-miR-548h-5p, hsa-miR-548i, hsa-miR-548j-3p, hsa-miR-548j-5p, hsa-miR-548n, hsa-miR-548o-5p, hsa-miR-548t-3p, hsa-miR-548t-5p, hsa-miR-548w, hsa-miR-548x-3p, hsa-miR-548y, hsa-miR-548z, hsa-miR-550b-2-5p, hsa-miR-550b-3p, hsa-miR-556-3p, hsa-miR-5571-3p,
hsa-miR-558, hsa-miR-5580-3p, hsa-miR-5582-3p, hsa-miR-5583-3p, hsa-miR-5584-5p, hsa-miR-5587-5p, hsa-miR-5588-3p, hsa-miR-5588-5p, hsa-miR-5589-3p, hsa-miR-559, hsa-miR-5590-3p, hsa-miR-5591-5p, hsa-miR-5680, hsa-miR-5683, hsa-miR-5690, hsa-miR-5692a, hsa-miR-5693, hsa-miR-5694, hsa-miR-5696, hsa-miR-5698, hsa-miR-5699-3p, hsa-miR-5700, hsa-miR-5702, hsa-miR-5703, hsa-miR-5706,
hsa-miR-5707, hsa-miR-574-5p, hsa-miR-575, hsa-miR-5787, hsa-miR-579-3p, hsa-miR-580-5p, hsa-miR-585-3p, hsa-miR-589-3p, hsa-miR-603, hsa-miR-605-3p, hsa-miR-6070, hsa-miR-6073, hsa-miR-6074, hsa-miR-608, hsa-miR-6083, hsa-miR-6085, hsa-miR-6086, hsa-miR-6089, hsa-miR-612, hsa-miR-6126, hsa-miR-6127, hsa-miR-6128, hsa-miR-6129, hsa-miR-6130, hsa-miR-6133,
hsa-miR-6134, hsa-miR-615-3p, hsa-miR-615-5p, hsa-miR-616-5p, hsa-miR-619-3p, hsa-miR-620, hsa-miR-622, hsa-miR-623, hsa-miR-625-5p, hsa-miR-626, hsa-miR-627-3p, hsa-miR-627-5p, hsa-miR-629-3p, hsa-miR-630, hsa-miR-640, hsa-miR-642a-5p, hsa-miR-646, hsa-miR-6499-3p, hsa-miR-650, hsa-miR-6500-5p, hsa-miR-6501-3p, hsa-miR-6501-5p, hsa-miR-6504-3p, hsa-miR-6507-5p, hsa-miR-651-3p,
hsa-miR-6511a-5p, hsa-miR-6512-3p, hsa-miR-6513-5p, hsa-miR-6514-3p, hsa-miR-6516-3p, hsa-miR-6516-5p, hsa-miR-655-5p, hsa-miR-658, hsa-miR-660-3p, hsa-miR-661, hsa-miR-664b-3p, hsa-miR-664b-5p, hsa-miR-665, hsa-miR-670-3p, hsa-miR-6718-5p, hsa-miR-6719-3p, hsa-miR-6720-5p, hsa-miR-6721-5p, hsa-miR-6726-5p, hsa-miR-6729-3p, hsa-miR-6730-3p, hsa-miR-6731-5p, hsa-miR-6733-5p, hsa-miR-6734-5p, hsa-miR-6736-3p,
hsa-miR-6738-5p, hsa-miR-6739-5p, hsa-miR-6742-5p, hsa-miR-6743-5p, hsa-miR-6744-3p, hsa-miR-6745, hsa-miR-6746-5p, hsa-miR-6748-5p, hsa-miR-6749-3p, hsa-miR-675-5p, hsa-miR-6752-5p, hsa-miR-6754-5p, hsa-miR-6755-3p, hsa-miR-6755-5p, hsa-miR-6756-3p, hsa-miR-6756-5p, hsa-miR-6758-3p, hsa-miR-676-5p, hsa-miR-6760-3p, hsa-miR-6760-5p, hsa-miR-6763-5p, hsa-miR-6764-5p, hsa-miR-6765-5p, hsa-miR-6766-5p, hsa-miR-6768-3p,
hsa-miR-6769b-3p, hsa-miR-6770-5p, hsa-miR-6771-3p, hsa-miR-6772-3p, hsa-miR-6773-3p, hsa-miR-6777-5p, hsa-miR-6778-3p, hsa-miR-6778-5p, hsa-miR-6779-5p, hsa-miR-6780a-5p, hsa-miR-6780b-3p, hsa-miR-6783-5p, hsa-miR-6785-5p, hsa-miR-6786-5p, hsa-miR-6787-3p, hsa-miR-6788-5p, hsa-miR-6790-3p, hsa-miR-6791-5p, hsa-miR-6792-3p, hsa-miR-6793-3p, hsa-miR-6794-3p, hsa-miR-6794-5p, hsa-miR-6795-3p, hsa-miR-6796-5p, hsa-miR-6797-5p,
hsa-miR-6798-3p, hsa-miR-6798-5p, hsa-miR-6799-5p, hsa-miR-6800-5p, hsa-miR-6801-3p, hsa-miR-6801-5p, hsa-miR-6802-5p, hsa-miR-6803-3p, hsa-miR-6807-5p, hsa-miR-6808-5p, hsa-miR-6809-3p, hsa-miR-6810-3p, hsa-miR-6810-5p, hsa-miR-6811-3p, hsa-miR-6812-3p, hsa-miR-6813-5p, hsa-miR-6817-3p, hsa-miR-6817-5p, hsa-miR-6818-5p, hsa-miR-6821-3p, hsa-miR-6822-3p, hsa-miR-6824-5p, hsa-miR-6825-5p, hsa-miR-6826-3p, hsa-miR-6826-5p,
hsa-miR-6827-3p, hsa-miR-6829-5p, hsa-miR-6830-3p, hsa-miR-6830-5p, hsa-miR-6831-3p, hsa-miR-6832-3p, hsa-miR-6832-5p, hsa-miR-6833-3p, hsa-miR-6834-5p, hsa-miR-6837-5p, hsa-miR-6838-5p, hsa-miR-6840-3p, hsa-miR-6841-3p, hsa-miR-6842-5p, hsa-miR-6843-3p, hsa-miR-6844, hsa-miR-6845-3p, hsa-miR-6846-5p, hsa-miR-6847-3p, hsa-miR-6848-3p, hsa-miR-6848-5p, hsa-miR-6849-3p, hsa-miR-6851-5p, hsa-miR-6854-5p, hsa-miR-6855-5p,
hsa-miR-6856-3p, hsa-miR-6858-3p, hsa-miR-6858-5p, hsa-miR-6859-5p, hsa-miR-6860, hsa-miR-6864-3p, hsa-miR-6865-3p, hsa-miR-6866-3p, hsa-miR-6867-3p, hsa-miR-6867-5p, hsa-miR-6870-3p, hsa-miR-6870-5p, hsa-miR-6873-3p, hsa-miR-6875-3p, hsa-miR-6875-5p, hsa-miR-6876-3p, hsa-miR-6878-3p, hsa-miR-6878-5p, hsa-miR-6879-3p, hsa-miR-6880-5p, hsa-miR-6883-5p, hsa-miR-6884-5p, hsa-miR-6885-3p, hsa-miR-6885-5p, hsa-miR-6886-3p,
hsa-miR-6887-3p, hsa-miR-6888-5p, hsa-miR-6889-5p, hsa-miR-6890-5p, hsa-miR-6891-5p, hsa-miR-6893-5p, hsa-miR-6895-3p, hsa-miR-7-1-3p, hsa-miR-7-2-3p, hsa-miR-7106-3p, hsa-miR-7106-5p, hsa-miR-7110-3p, hsa-miR-7110-5p, hsa-miR-7111-5p, hsa-miR-7113-3p, hsa-miR-7113-5p, hsa-miR-7114-5p, hsa-miR-7150, hsa-miR-7154-3p, hsa-miR-7154-5p, hsa-miR-7159-5p, hsa-miR-7160-5p, hsa-miR-744-3p, hsa-miR-744-5p, hsa-miR-7515,
hsa-miR-761, hsa-miR-762, hsa-miR-764, hsa-miR-765, hsa-miR-766-3p, hsa-miR-766-5p, hsa-miR-769-5p, hsa-miR-7703, hsa-miR-7704, hsa-miR-7850-5p, hsa-miR-7851-3p, hsa-miR-7852-3p, hsa-miR-7855-5p, hsa-miR-7856-5p, hsa-miR-7975, hsa-miR-7977, hsa-miR-802, hsa-miR-8052, hsa-miR-8055, hsa-miR-8056, hsa-miR-8060, hsa-miR-8063, hsa-miR-8064, hsa-miR-8065, hsa-miR-8066,
hsa-miR-8071, hsa-miR-8073, hsa-miR-8076, hsa-miR-8081, hsa-miR-8085, hsa-miR-8089, hsa-miR-8485, hsa-miR-873-5p, hsa-miR-875-3p, hsa-miR-887-5p, hsa-miR-888-5p, hsa-miR-891b, hsa-miR-892a, hsa-miR-9-3p, hsa-miR-9-5p, hsa-miR-920, hsa-miR-921, hsa-miR-922, hsa-miR-92a-2-5p, hsa-miR-92a-3p, hsa-miR-92b-3p, hsa-miR-93-5p, hsa-miR-937-5p, hsa-miR-938, hsa-miR-939-3p,
hsa-miR-939-5p, hsa-miR-940, hsa-miR-942-5p, hsa-miR-944, hsa-miR-9500, hsa-miR-96-3p, hsa-miR-96-5p, hsa-miR-98-3p, hsa-miR-98-5p, hsa-miR-99b-3p
